HBV genotype H P protein (gene: P)
Homo sapiens, Enrichr library Virus-Host PPI P-HIPSTer 2020

Set type: human proteins that interact, or are predicted to interact, with a virus or viral protein
Resource: http://phipster.org/

Genes (24):
- VARS1 (valyl-tRNA synthetase 1)
- TERT (telomerase reverse transcriptase)
- YWHAQ (tyrosine 3-monooxygenase/tryptophan 5-monooxygenase activation protein theta)
- CDK2 (cyclin dependent kinase 2)
- TRIB3 (tribbles pseudokinase 3)
- EZR (ezrin)
- ATM (ATM serine/threonine kinase)
- ELAVL1 (ELAV like RNA binding protein 1)
- SRC (SRC proto-oncogene, non-receptor tyrosine kinase)
- ARRB2 (arrestin beta 2)
- BRCA1 (BRCA1 DNA repair associated)
- GRB2 (growth factor receptor bound protein 2)
- YWHAE (tyrosine 3-monooxygenase/tryptophan 5-monooxygenase activation protein epsilon)
- ESR1 (estrogen receptor 1)
- MSN (moesin)
- FN1 (fibronectin 1)
- EP300 (EP300 lysine acetyltransferase)
- HSPA4 (heat shock protein family A (Hsp70) member 4)
- YWHAZ (tyrosine 3-monooxygenase/tryptophan 5-monooxygenase activation protein zeta)
- SRPK2 (SRSF protein kinase 2)
- YWHAB (tyrosine 3-monooxygenase/tryptophan 5-monooxygenase activation protein beta)
- YWHAG (tyrosine 3-monooxygenase/tryptophan 5-monooxygenase activation protein gamma)
- YWHAH (tyrosine 3-monooxygenase/tryptophan 5-monooxygenase activation protein eta)
- GSK3B (glycogen synthase kinase 3 beta)
